auxotrophy (adenine)
Candida albicans SC5314, Candida Genome Database phenotype annotations

Parent terms: is a auxotrophy

Genes whose perturbation gives this phenotype (6):
- ADE8 (phosphoribosylglycinamide formyltransferase): null, homozygous diploid, classical genetics PMID:20082641
- GRF10 (Grf10p): null, homozygous diploid, classical genetics PMID:28776040
- BAS1 (Myb-related transcription factor BAS1): null, homozygous diploid, classical genetics PMID:28776040; null, homozygous diploid, systematic mutation set, SD or MM media at 30 deg C PMID:20041210
- ADE2 (phosphoribosylaminoimidazole carboxylase): null, homozygous diploid, classical genetics PMID:10074081; null, homozygous diploid, classical genetics PMID:8349105; null, homozygous diploid, classical genetics PMID:11254618; 2 more
- ADE5,7 (bifunctional aminoimidazole ribotide synthase/glycinamide ribotide synthase): null, homozygous diploid, classical genetics PMID:17600079
- ADE1 (phosphoribosylaminoimidazolesuccinocarboxamide synthase): unspecified, unknown ploidy, classical genetics PMID:2050413; unspecified, unknown ploidy, classical genetics PMID:6358187; unspecified, unknown ploidy, classical genetics, recessive mutation; later papers mention that this strain contains ade1-1 allele PMID:6754707
